# Kidney_Sugimura04_30genes_MesoblasticNephroma

Organism: Homo sapiens
Source: GeneSigDB
Tissue: Kidney
Study organism: Human
Platform: Custom cDNA Array
Source paper: PMID 15302496, Table11

Table 1. Differentially expressed genes in mesoblastic nephroma Fifteen differentially overexpressed or underexpressed cDNA in mesoblastic nephroma are listed. They are significantly more highly or lower expressed in mesoblastic nephroma than in other types of renal tumors. The fold change indicates that mesoblastic nephroma has a relatively higher or lower expression of this fold change compared with other types of renal tumors.

Genes (27):
LGALS3BP COL12A1 BST2 POSTN MT1G C4A ALDOB TCF4 IGF2 FN1 AKR1C1 CKB COL6A1 MMP2 PTPRB IMPA2 NHERF1 ADIRF ITGA3 SPRY4 PCOLCE SLC6A8 LOXL2 COL4A1 FXYD2
AIMP2 OGDHL
